Disease: Multiple Polyps and Recurrent Inflammatory Fibroid, Gastrointestinal
Species: Homo sapiens
Database: Rat Genome Database disease ontology annotations
Identifier: DOID:9008257
Synonyms: Gastrointestinal stromal tumor/GIST-plus syndrome, somatic or familial; GIST-plus syndrome; GISTPS
Parent terms: is a fibroma; is a Gastrointestinal Neoplasms
Evidence codes: IAGP association of genotype and phenotype

Genes annotated directly (1):
- PDGFRA (platelet derived growth factor receptor alpha): IAGP from ClinVar; IAGP from OMIM; IAGP from ClinVar PMID:14699510; 10 more
